endocytic recycling
Homo sapiens, Gene Ontology annotations

The directed movement of membrane-bounded vesicles from endosomes back to the plasma membrane, a trafficking pathway that promotes the recycling of internalized transmembrane proteins.

Identifier: GO:0032456
Synonyms: retrograde transport, endosome to plasma membrane
Parent terms: is a endosomal transport; is a vesicle-mediated transport to the plasma membrane
Child terms with annotated genes: slow endocytic recycling (2); endosome to plasma membrane protein transport (13)
Aspect: biological process
Evidence codes: IBA biological aspect of ancestor; IC inferred by curator; IDA direct assay; IEA electronic annotation; IGI genetic interaction; IMP mutant phenotype; ISS sequence or structural similarity; NAS non-traceable author statement

Genes annotated directly (68):
- ENTR1 (endosome associated trafficking regulator 1): involved in, IMP PMID:25278552
- EHD2 (EH domain containing 2): involved in, IGI with UniProtKB:G5ECC3, UniProtKB:G5EEU7 PMID:17233914; IBA; IEA
- RAB13 (RAB13, member RAS oncogene family): involved in, IMP PMID:15528189; IBA; IEA
- MYO1D (myosin ID): involved in, ISS
- SNX4 (sorting nexin 4): involved in, IMP PMID:17994011
- COMMD4 (COMM domain containing 4): involved in, NAS PMID:34943955
- LMTK2 (lemur tail kinase 2): involved in, IMP PMID:18029400; IBA
- EPS15 (epidermal growth factor receptor pathway substrate 15): involved in, IC PMID:12807910; IEA
- DNAJC13 (DnaJ heat shock protein family (Hsp40) member C13): involved in, IMP PMID:40737286
- MICALL2 (MICAL like 2): involved in, ISS; IBA
- VPS26A (VPS26 retromer complex component A): involved in, IMP PMID:21602791; NAS PMID:30072228
- DENND10 (DENN domain containing 10): involved in, NAS PMID:34943955
- VPS26B (VPS26 retromer complex component B): involved in, NAS PMID:30072228
- VPS52 (VPS52 subunit of GARP complex): involved in, IMP PMID:25799061; NAS PMID:25799061; IBA
- STX12 (syntaxin 12): involved in, ISS
- RAB14 (RAB14, member RAS oncogene family): involved in, IDA PMID:22595670; IEA
- RAB11A (RAB11A, member RAS oncogene family): involved in, IMP (part of vesicle-mediated transport) PMID:20026645; IEA
- ARL4C (ARF like GTPase 4C): involved in, IDA PMID:19409876; IBA
- DENND1B (DENN domain containing 1B): involved in, ISS; IBA; IEA
- VPS35 (VPS35 retromer complex component): involved in, IMP (has input SLC11A2) PMID:20164305; IMP PMID:21602791; NAS PMID:30072228
- SNF8 (SNF8 subunit of ESCRT-II): involved in, IMP (has input EGFR; has input CXCR4) PMID:17714434
- VAMP4 (vesicle associated membrane protein 4): involved in, IMP PMID:23677696; IBA
- VPS26C (VPS26 endosomal protein sorting factor C): involved in, IMP PMID:28892079; NAS PMID:34943955
- VPS35L (VPS35 endosomal protein sorting factor like): involved in, IMP PMID:28892079; NAS PMID:34943955; IEA; IBA
- SEC16A (SEC16 homolog A, endoplasmic reticulum export factor): involved in, ISS; IEA
- WASHC2C (WASH complex subunit 2C): involved in, IMP PMID:25278552
- COMMD9 (COMM domain containing 9): involved in, NAS PMID:34943955
- COMMD10 (COMM domain containing 10): involved in, NAS PMID:34943955
- RAB17 (RAB17, member RAS oncogene family): involved in, ISS; IBA; IEA
- MICALL1 (MICAL like 1): involved in, IMP PMID:19864458; IBA
- ANKRD27 (ankyrin repeat domain 27): involved in, IMP PMID:24856514; IBA
- VPS50 (VPS50 subunit of EARP/GARPII complex): acts upstream of or within, IDA PMID:25799061 | involved in, IMP PMID:25799061; NAS PMID:25799061; IEA; IBA
- SNX27 (sorting nexin 27): involved in, IMP PMID:20733053; IMP PMID:21602791; IMP PMID:23563491; IBA
- STX6 (syntaxin 6): acts upstream of or within, IMP PMID:25799061 | involved in, IMP PMID:23677696; ISS; IEA
- SEC23A (SEC23 homolog A, COPII component): involved in, IEA
- ARF6 (ARF GTPase 6): involved in, IDA PMID:10036235; IEA
- ACAP2 (ArfGAP with coiled-coil, ankyrin repeat and PH domains 2): involved in, ISS
- SNX17 (sorting nexin 17): involved in, IMP PMID:28892079; IBA
- GGA3 (golgi associated, gamma adaptin ear containing, ARF binding protein 3): involved in, IEA
- EIPR1 (EARP complex and GARP complex interacting protein 1): involved in, ISS; IEA
- EHD3 (EH domain containing 3): involved in, IDA PMID:17233914; IBA; IEA
- COMMD2 (COMM domain containing 2): involved in, NAS PMID:34943955
- CCDC93 (CCC complex scaffolding subunit CCDC93): involved in, IMP PMID:28892079; NAS PMID:34943955
- COMMD6 (COMM domain containing 6): involved in, NAS PMID:34943955
- CCDC22 (CCC complex scaffolding subunit CCDC22): involved in, IMP PMID:28892079; NAS PMID:34943955; IBA
- VPS39 (VPS39 subunit of HOPS complex): involved in, IMP PMID:25266290
- EHD4 (EH domain containing 4): involved in, IGI with UniProtKB:G5ECC3, UniProtKB:G5EEU7 PMID:17233914; IBA; IEA
- VTI1A (vesicle transport through interaction with t-SNAREs 1A): involved in, IMP PMID:23677696
- COMMD7 (COMM domain containing 7): involved in, NAS PMID:34943955
- BLTP1 (bridge-like lipid transfer protein family member 1): involved in, IMP PMID:30906834
- DENND1A (DENN domain containing 1A): involved in, ISS; IBA
- COMMD8 (COMM domain containing 8): involved in, NAS PMID:34943955
- COMMD1 (copper metabolism domain containing 1): involved in, NAS PMID:34943955
- RAB11FIP3 (RAB11 family interacting protein 3): involved in, IDA PMID:17394487; IMP (part of vesicle-mediated transport) PMID:20026645; IBA
- WASHC1 (WASH complex subunit 1): involved in, IMP PMID:22114305; IBA
- PTPN23 (protein tyrosine phosphatase non-receptor type 23): involved in, IMP PMID:24821423; IBA
- DYNC1LI1 (dynein cytoplasmic 1 light intermediate chain 1): involved in, IDA PMID:20026645
- VPS53 (VPS53 subunit of GARP complex): involved in, IMP PMID:25799061; NAS PMID:25799061
- VPS51 (VPS51 subunit of GARP complex): involved in, IMP PMID:25799061; NAS PMID:25799061; IBA
- EHD1 (EH domain containing 1): involved in, IMP PMID:15020713; IGI with UniProtKB:G5ECC3, UniProtKB:G5EEU7 PMID:17233914; IBA; IEA
- COMMD5 (COMM domain containing 5): involved in, NAS PMID:34943955
- RAB11B (RAB11B, member RAS oncogene family): involved in, IMP PMID:19244346; IEA
- ANKRD50 (ankyrin repeat domain 50): involved in, IMP PMID:25278552
- VPS29 (VPS29 retromer complex component): involved in, IMP PMID:28892079; NAS PMID:30072228; NAS PMID:34943955
- CMTM6 (CKLF like MARVEL transmembrane domain containing 6): involved in, IMP PMID:28813417
- RAB10 (RAB10, member RAS oncogene family): involved in, IEA
- STX16 (syntaxin 16): involved in, IMP PMID:23677696
- COMMD3 (COMM domain containing 3): involved in, NAS PMID:34943955

Genes annotated directly: involved in, IBA (20):
- DENND1C (DENN domain containing 1C)
- EHBP1 (EH domain binding protein 1)
- EHBP1L1 (EH domain binding protein 1 like 1)
- HGS (hepatocyte growth factor-regulated tyrosine kinase substrate)
- RAB11FIP4 (RAB11 family interacting protein 4)
- RAB12 (RAB12, member RAS oncogene family)
- RAB35 (RAB35, member RAS oncogene family)
- RAB8A (RAB8A, member RAS oncogene family)
- RAB8B (RAB8B, member RAS oncogene family)
- SNX12 (sorting nexin 12)
- SNX3 (sorting nexin 3)
- SNX30 (sorting nexin family member 30)
- SNX31 (sorting nexin 31)
- SNX7 (sorting nexin 7)
- VPS54 (VPS54 subunit of GARP complex)
- WASH2P (WASP family homolog 2, pseudogene)
- WASH3P (WASP family homolog 3, pseudogene)
- WASH4P (WASP family homolog 4, pseudogene)
- WASH6P (WASP family homolog 6, pseudogene)
- WIPF3 (WAS/WASL interacting protein family member 3)

Complexes and other annotated entities (4):
- Commander complex: involved in, NAS PMID:34943955
- EARP tethering complex: involved in, NAS PMID:25799061
- Retromer complex, VPS26A variant: involved in, NAS PMID:30072228
- Retromer complex, VPS26B variant: involved in, NAS PMID:30072228

Further genes annotated to more specific terms (11):
- SORL1 (sortilin related receptor 1)
- GRIP1 (glutamate receptor interacting protein 1)
- RAB7A (RAB7A, member RAS oncogene family)
- GRIP2 (glutamate receptor interacting protein 2)
- TRARG1 (trafficking regulator of GLUT4 (SLC2A4) 1 (gene/pseudogene))
- NSG1 (neuronal vesicle trafficking associated 1)
- LRRC7 (leucine rich repeat containing 7)
- VPS13B (vacuolar protein sorting 13 homolog B)
- SCRIB (scribble planar cell polarity protein)
- SNAP23 (synaptosome associated protein 23)
- ATP6AP1 (ATPase H+ transporting accessory protein 1)
